Curated Gene Ontology annotations of one organism (part 4 of 5)
Evidence codes: IDA direct assay; IPI physical interaction; ISS sequence or structural similarity

morphogenesis of a branching epithelium (biological process, GO:0061138)
- SOX9: involved in, ISS

multicellular organismal-level water homeostasis (biological process, GO:0050891)
- CFTR: involved in, ISS

muscle cell cellular homeostasis (biological process, GO:0046716)
- SOD1: involved in, ISS

muscle cell fate commitment (biological process, GO:0042693)
- TBX1: involved in, ISS

muscle filament sliding (biological process, GO:0030049)
- TNNT2: involved in, ISS

muscle organ development (biological process, GO:0007517)
- TBX1: involved in, ISS

muscle organ morphogenesis (biological process, GO:0048644)
- TBX1: involved in, ISS

muscle tissue morphogenesis (biological process, GO:0060415)
- TBX1: involved in, ISS

myeloid cell homeostasis (biological process, GO:0002262)
- SOD1: involved in, ISS

necroptotic process (biological process, GO:0070266)
- RIPK1: involved in, ISS

necroptotic signaling pathway (biological process, GO:0097527)
- RIPK1: involved in, ISS
- TNF (Tumor necrosis factor): involved in, ISS

negative regulation of ATP-dependent activity (biological process, GO:0032780)
- TNNT2: involved in, ISS

negative regulation of B cell proliferation (biological process, GO:0030889)
- IL10: involved in, ISS

negative regulation of DNA binding (biological process, GO:0043392)
- HMGA2: involved in, ISS

negative regulation of DNA-templated transcription (biological process, GO:0045892)
- SOX9: involved in, ISS
- HMGA2: involved in, ISS
- PPM1F: involved in, ISS
- TWIST1 (Twist-related protein 1): involved in, ISS
- TGFB1: involved in, ISS
- F6R2V1: involved in, ISS
- BMP2: involved in, ISS
- A0A5F4VQM0: involved in, ISS
- NR0B1: involved in, ISS

negative regulation of ERK1 and ERK2 cascade (biological process, GO:0070373)
- FLCN: involved in, ISS

negative regulation of Ras protein signal transduction (biological process, GO:0046580)
- FBP1: involved in, ISS

negative regulation of Rho protein signal transduction (biological process, GO:0035024)
- FLCN: involved in, ISS

negative regulation of TOR signaling (biological process, GO:0032007)
- F7IQI9: involved in, ISS
- FLCN: involved in, ISS

negative regulation of actin filament severing (biological process, GO:1903919)
- MYH9: involved in, ISS (has input UniProtKB:P13020)

negative regulation of activation-induced cell death of T cells (biological process, GO:0070236)
- FADD: involved in, ISS

negative regulation of adenylate cyclase-activating G protein-coupled receptor signaling pathway (biological process, GO:0106072)
- ASIP: involved in, ISS

negative regulation of angiogenesis (biological process, GO:0016525)
- SULF1: involved in, ISS
- PTPRM: involved in, ISS
- STAT1: involved in, ISS

negative regulation of apoptotic process (biological process, GO:0043066)
- SOX9: involved in, ISS
- HMGA2: involved in, ISS
- AHI1: involved in, ISS
- F6R2V1: involved in, ISS; acts upstream of negative effect, ISS
- SCX: involved in, ISS
- HPN: involved in, ISS
- MYC: involved in, ISS
- VEGFA: involved in, ISS

negative regulation of biomineral tissue development (biological process, GO:0070168)
- SOX9: involved in, ISS

negative regulation of blood vessel endothelial cell migration (biological process, GO:0043537)
- TGFB1: involved in, ISS

negative regulation of canonical NF-kappaB signal transduction (biological process, GO:0043124)
- STAT1: involved in, ISS

negative regulation of canonical Wnt signaling pathway (biological process, GO:0090090)
- SOX9: involved in, ISS
- PTPRO: involved in, ISS

negative regulation of cardiac muscle cell differentiation (biological process, GO:2000726)
- BMP2: involved in, ISS

negative regulation of cell cycle (biological process, GO:0045786)
- TGFB1: involved in, ISS
- BMP2: involved in, ISS

negative regulation of cell differentiation (biological process, GO:0045596)
- TBX1: involved in, ISS

negative regulation of cell division (biological process, GO:0051782)
- MYC: involved in, ISS

negative regulation of cell growth (biological process, GO:0030308)
- TGFB2: involved in, ISS
- TGFB1: involved in, ISS
- FBP1: involved in, ISS
- HYAL2: involved in, ISS
- DNAJB2 (J domain-containing protein): involved in, ISS

negative regulation of cell migration (biological process, GO:0030336)
- SULF1: involved in, ISS
- DPEP1: involved in, ISS
- DPYSL3: involved in, ISS

negative regulation of cell population proliferation (biological process, GO:0008285)
- TGFB3: involved in, ISS
- TGFB2: involved in, ISS
- TGFB1: involved in, ISS
- F6R2V1: involved in, ISS
- BMP2: involved in, ISS
- TES: involved in, ISS
- DNAJB2: involved in, ISS

negative regulation of cell proliferation involved in kidney development (biological process, GO:1901723)
- FLCN: involved in, ISS

negative regulation of cell-cell adhesion mediated by cadherin (biological process, GO:2000048)
- TGFB1: involved in, ISS

negative regulation of cell-substrate adhesion (biological process, GO:0010812)
- F7I1V8: involved in, ISS

negative regulation of chondrocyte differentiation (biological process, GO:0032331)
- SOX9: involved in, ISS

negative regulation of chondrocyte proliferation (biological process, GO:1902731)
- BMPR1B: involved in, ISS

negative regulation of cytokine production involved in immune response (biological process, GO:0002719)
- IL10: involved in, ISS

negative regulation of double-strand break repair via nonhomologous end joining (biological process, GO:2001033)
- HMGA2: involved in, ISS

negative regulation of endothelial cell apoptotic process (biological process, GO:2000352)
- F7FA91: involved in, ISS

negative regulation of endothelial cell migration (biological process, GO:0010596)
- PTPRM: involved in, ISS

negative regulation of endothelial cell proliferation (biological process, GO:0001937)
- CAV2: involved in, ISS
- SULF1: involved in, ISS
- PTPRM: involved in, ISS
- STAT1: involved in, ISS

negative regulation of eosinophil extravasation (biological process, GO:2000420)
- PTGER4: involved in, ISS

negative regulation of epithelial cell proliferation (biological process, GO:0050680)
- SOX9: involved in, ISS
- TGFB2: involved in, ISS
- TGFB1: involved in, ISS
- HPN: involved in, ISS
- A0A5F4VQM0: involved in, ISS
- MTSS1: involved in, ISS

negative regulation of epithelial cell proliferation involved in prostate gland development (biological process, GO:0060770)
- A0A5F4VQM0: involved in, ISS

negative regulation of epithelial to mesenchymal transition (biological process, GO:0010719)
- HPN: involved in, ISS

negative regulation of fat cell differentiation (biological process, GO:0045599)
- TGFB1: involved in, ISS

negative regulation of fatty acid oxidation (biological process, GO:0046322)
- SOX9: involved in, ISS

negative regulation of ferroptosis (biological process, GO:0110076)
- GPX4: involved in, ISS

negative regulation of fibroblast growth factor receptor signaling pathway (biological process, GO:0040037)
- SULF1: involved in, ISS

negative regulation of fibroblast migration (biological process, GO:0010764)
- HYAL2: involved in, ISS

negative regulation of gene expression (biological process, GO:0010629)
- HMGB2: involved in, ISS
- TGFB1: involved in, ISS
- CCL3L3: involved in, ISS
- MSX1: acts upstream of, ISS

negative regulation of glycolytic process (biological process, GO:0045820)
- FBP1: involved in, ISS

negative regulation of hyaluronan biosynthetic process (biological process, GO:1900126)
- TGFB1: involved in, ISS

negative regulation of immune system process (biological process, GO:0002683)
- SOX9: involved in, ISS

negative regulation of inflammatory response (biological process, GO:0050728)
- PTGER4: involved in, ISS
- F7IGC0: involved in, ISS
- IL10: involved in, ISS

negative regulation of innate immune response (biological process, GO:0045824)
- F7IGC0: involved in, ISS

negative regulation of insulin-like growth factor receptor signaling pathway (biological process, GO:0043569)
- A0A5F4VQM0: involved in, ISS

negative regulation of integrin activation (biological process, GO:0033624)
- PTGER4: involved in, ISS

negative regulation of interleukin-6 production (biological process, GO:0032715)
- IL10: involved in, ISS

negative regulation of intracellular steroid hormone receptor signaling pathway (biological process, GO:0033144)
- NR0B1: involved in, ISS

negative regulation of macrophage cytokine production (biological process, GO:0010936)
- TGFB3: involved in, ISS
- TGFB2: involved in, ISS
- TGFB1: involved in, ISS

negative regulation of membrane protein ectodomain proteolysis (biological process, GO:0051045)
- IL10: involved in, ISS

negative regulation of mesenchymal cell apoptotic process (biological process, GO:2001054)
- TBX1: involved in, ISS

negative regulation of metanephric nephron tubule epithelial cell differentiation (biological process, GO:0072308)
- STAT1: involved in, ISS

negative regulation of microtubule depolymerization (biological process, GO:0007026)
- GAS2L2: involved in, ISS
- GAS2L1: involved in, ISS

negative regulation of monocyte differentiation (biological process, GO:0045656)
- MYC: involved in, ISS

negative regulation of myoblast differentiation (biological process, GO:0045662)
- SOX9: involved in, ISS
- TGFB1: involved in, ISS

negative regulation of neuron apoptotic process (biological process, GO:0043524)
- PPARGC1A: involved in, ISS
- F7IGC0: involved in, ISS
- SOD1: involved in, ISS

negative regulation of neuron projection development (biological process, GO:0010977)
- F7I1V8: involved in, ISS
- DPYSL3: involved in, ISS

negative regulation of odontoblast differentiation (biological process, GO:1901330)
- MSX1: involved in, ISS

negative regulation of ossification (biological process, GO:0030279)
- SOX9: involved in, ISS

negative regulation of osteoblast differentiation (biological process, GO:0045668)
- SOX9: involved in, ISS

negative regulation of osteoclast differentiation (biological process, GO:0045671)
- CCL3L3: involved in, ISS

negative regulation of phosphatidylinositol 3-kinase/protein kinase B signal transduction (biological process, GO:0051898)
- HYAL2: involved in, ISS
- FLCN: involved in, ISS

negative regulation of photoreceptor cell differentiation (biological process, GO:0046533)
- SOX9: involved in, ISS

negative regulation of prostatic bud formation (biological process, GO:0060686)
- SULF1: involved in, ISS

negative regulation of protein catabolic process (biological process, GO:0042177)
- FLNA: involved in, ISS

negative regulation of protein secretion (biological process, GO:0050709)
- RHBDF1: involved in, ISS

negative regulation of single stranded viral RNA replication via double stranded DNA intermediate (biological process, GO:0045869)
- HMGA2: involved in, ISS

negative regulation of skeletal muscle tissue development (biological process, GO:0048642)
- TGFB1: involved in, ISS

negative regulation of steroid biosynthetic process (biological process, GO:0010894)
- NR0B1: acts upstream of, ISS

negative regulation of stress-activated MAPK cascade (biological process, GO:0032873)
- MYC: involved in, ISS

negative regulation of synapse maturation (biological process, GO:2000297)
- ARHGEF15: involved in, ISS

negative regulation of syncytium formation by plasma membrane fusion (biological process, GO:0034242)
- ERVFRD-1 (Syncytin-2): involved in, ISS

negative regulation of toll-like receptor signaling pathway (biological process, GO:0034122)
- F7IGC0: involved in, ISS

negative regulation of transcription by RNA polymerase II (biological process, GO:0000122)
- HMGA2: involved in, ISS
- F6R2V1: involved in, ISS
- F7IQI9: involved in, ISS
- NFKB1: involved in, ISS
- BMP2: acts upstream of, ISS
- FNIP2: involved in, ISS
- FLCN: involved in, ISS

negative regulation of vascular permeability (biological process, GO:0043116)
- F7FA91: involved in, ISS

negative regulation of viral genome replication (biological process, GO:0045071)
- PLSCR1: involved in, ISS
- OAS1: involved in, ISS

nephron tubule epithelial cell differentiation (biological process, GO:0072160)
- MTSS1: involved in, ISS

neural crest cell development (biological process, GO:0014032)
- CDH2: involved in, ISS

neural crest cell fate specification (biological process, GO:0014036)
- SOX9: involved in, ISS

neural crest cell migration (biological process, GO:0001755)
- TBX1: involved in, ISS

neurofilament cytoskeleton organization (biological process, GO:0060052)
- SOD1: involved in, ISS

neurogenesis (biological process, GO:0022008)
- F7I1V8: involved in, ISS

neuron cellular homeostasis (biological process, GO:0070050)
- F7IGC0: involved in, ISS

neuron development (biological process, GO:0048666)
- THOC2: involved in, ISS

neuron migration (biological process, GO:0001764)
- F7I1V8: involved in, ISS

neuron projection development (biological process, GO:0031175)
- PTPRM: involved in, ISS

neuronal stem cell population maintenance (biological process, GO:0097150)
- CDH2: involved in, ISS

neuropeptide catabolic process (biological process, GO:0010813)
- CTSH: involved in, ISS

neutrophil activation (biological process, GO:0042119)
- CAMP: involved in, ISS

neutrophil chemotaxis (biological process, GO:0030593)
- CCL3L3: involved in, ISS

nose development (biological process, GO:0043584)
- MSX1: involved in, ISS

nucleosome assembly (biological process, GO:0006334)
- SOX9: involved in, ISS

obsolete vesicle docking (biological process, GO:0048278)
- CAV2: involved in, ISS PMID:12743374

odontogenesis of dentin-containing tooth (biological process, GO:0042475)
- TBX1: involved in, ISS

olfactory behavior (biological process, GO:0042048)
- CFAP69: involved in, ISS

oncogene-induced cell senescence (biological process, GO:0090402)
- HMGA2: involved in, ISS

osteoblast differentiation (biological process, GO:0001649)
- BMP2: involved in, ISS
- CCL3L3: involved in, ISS

otic vesicle formation (biological process, GO:0030916)
- SOX9: involved in, ISS

outer ear morphogenesis (biological process, GO:0042473)
- TBX1: involved in, ISS

outflow tract morphogenesis (biological process, GO:0003151)
- TBX1: involved in, ISS

outflow tract septum morphogenesis (biological process, GO:0003148)
- TBX1: involved in, ISS

ovarian follicle development (biological process, GO:0001541)
- KIT: involved in, ISS
- SOD1: involved in, ISS

ovulation cycle (biological process, GO:0042698)
- F7IGC0: involved in, ISS

oxidative stress-induced premature senescence (biological process, GO:0090403)
- F7CUS6: involved in, ISS

parathyroid gland development (biological process, GO:0060017)
- TBX1: involved in, ISS

pattern specification process (biological process, GO:0007389)
- TBX1: involved in, ISS

peptide metabolic process (biological process, GO:0006518)
- MME: involved in, ISS

peripheral nervous system myelin maintenance (biological process, GO:0032287)
- SOD1: involved in, ISS

phagocytosis, engulfment (biological process, GO:0006911)
- AIF1: involved in, ISS
- GSN: involved in, ISS (has input collagen type I trimer)
- MYH9: involved in, ISS (has input collagen type I trimer)

pharyngeal system development (biological process, GO:0060037)
- TBX1: involved in, ISS

phosphate-containing compound metabolic process (biological process, GO:0006796)
- TGFB1: involved in, ISS

phosphatidylinositol biosynthetic process (biological process, GO:0006661)
- CDS1: involved in, ISS

phospholipase C-activating G protein-coupled receptor signaling pathway (biological process, GO:0007200)
- VEGFA: involved in, ISS

photoreceptor cell outer segment organization (biological process, GO:0035845)
- AHI1: involved in, ISS

phototransduction, visible light (biological process, GO:0007603)
- GNAQ: involved in, ISS (occurs in pinealocyte)
- CHRM1: involved in, ISS (occurs in pinealocyte)

pigmentation (biological process, GO:0043473)
- KIT: involved in, ISS

pilomotor reflex (biological process, GO:0097195)
- HPN: involved in, ISS

plasma membrane phospholipid scrambling (biological process, GO:0017121)
- PLSCR1: involved in, ISS

platelet activation (biological process, GO:0030168)
- F7IGC0: involved in, ISS
- CD40LG: involved in, ISS

platelet aggregation (biological process, GO:0070527)
- F7IGC0: involved in, ISS

podocyte differentiation (biological process, GO:0072112)
- PTPRO: involved in, ISS

positive chemotaxis (biological process, GO:0050918)
- MET (Hepatocyte growth factor receptor): involved in, ISS

positive regulation of ATP-dependent activity (biological process, GO:0032781)
- TNNT2: involved in, ISS

positive regulation of B cell apoptotic process (biological process, GO:0002904)
- F7IQI9: involved in, ISS
- IL10: involved in, ISS

positive regulation of BMP signaling pathway (biological process, GO:0030513)
- SULF1: involved in, ISS

positive regulation of CD8-positive, alpha-beta cytotoxic T cell extravasation (biological process, GO:2000454)
- FADD: involved in, ISS

positive regulation of DNA binding (biological process, GO:0043388)
- TXN (Thioredoxin): involved in, ISS

positive regulation of DNA damage response, signal transduction by p53 class mediator (biological process, GO:0043517)
- F7CUS6: involved in, ISS

positive regulation of DNA repair (biological process, GO:0045739)
- A6ML05: involved in, ISS
- BRCC3: involved in, ISS
- BABAM1: involved in, ISS

positive regulation of DNA topoisomerase (ATP-hydrolyzing) activity (biological process, GO:2000373)
- PLSCR1: involved in, ISS

positive regulation of DNA-templated transcription (biological process, GO:0045893)
- TGFB3: involved in, ISS
- SETD3: involved in, ISS
- TBX1: involved in, ISS
- PPARGC1A: involved in, ISS
- SCX: involved in, ISS
- NFKB1: involved in, ISS
- STAT1: involved in, ISS
- A0A5F4VQM0: involved in, ISS
- MYC: involved in, ISS
- TGFBR1: involved in, ISS
- ESR2: involved in, ISS

positive regulation of ERK1 and ERK2 cascade (biological process, GO:0070374)
- CHIT1: involved in, ISS
- CCL3L3: involved in, ISS
- F2RL1: involved in, ISS

positive regulation of G1/S transition of mitotic cell cycle (biological process, GO:1900087)
- AIF1: involved in, ISS

positive regulation of MAPK cascade (biological process, GO:0043410)
- TBX1: involved in, ISS
- VEGFA: involved in, ISS
- SOD1: acts upstream of or within, ISS

positive regulation of NLRP3 inflammasome complex assembly (biological process, GO:1900227)
- BRCC3: involved in, ISS

positive regulation of Rho protein signal transduction (biological process, GO:0035025)
- F2RL1: involved in, ISS

positive regulation of SMAD protein signal transduction (biological process, GO:0060391)
- TGFB2: involved in, ISS
- TGFB1: involved in, ISS
- BMP2: involved in, ISS

positive regulation of T cell mediated cytotoxicity (biological process, GO:0001916)
- FADD: involved in, ISS

positive regulation of T cell migration (biological process, GO:2000406)
- AIF1: involved in, ISS

positive regulation of T cell proliferation (biological process, GO:0042102)
- AIF1: involved in, ISS
- CD40LG: involved in, ISS
- Q9BDN2 (T-cell-specific surface glycoprotein CD28): involved in, ISS

positive regulation of TOR signaling (biological process, GO:0032008)
- FLCN: involved in, ISS

positive regulation of TORC1 signaling (biological process, GO:1904263)
- FNIP2: involved in, ISS

positive regulation of Wnt signaling pathway (biological process, GO:0030177)
- SULF1: involved in, ISS

positive regulation of activated T cell proliferation (biological process, GO:0042104)
- FADD: involved in, ISS

positive regulation of adaptive immune response (biological process, GO:0002821)
- FADD: involved in, ISS

positive regulation of androgen secretion (biological process, GO:2000836)
- A0A5F4VQM0: involved in, ISS

positive regulation of angiogenesis (biological process, GO:0045766)
- CD34: involved in, ISS
- CHIT1: involved in, ISS
- F7FA91: involved in, ISS
- VEGFA: involved in, ISS

positive regulation of apoptotic process (biological process, GO:0043065)
- STAT1: acts upstream of or within positive effect, ISS
- BMP2: involved in, ISS
- TNF: involved in, ISS
- FLCN: involved in, ISS

positive regulation of arachidonate secretion (biological process, GO:0090238)
- F7CUS6: involved in, ISS

positive regulation of autophagy (biological process, GO:0010508)
- IFNG: involved in, ISS

positive regulation of axon extension (biological process, GO:0045773)
- CDH2: involved in, ISS

positive regulation of blood vessel endothelial cell migration (biological process, GO:0043536)
- TGFB1: involved in, ISS
- VEGFA: involved in, ISS

positive regulation of bone mineralization (biological process, GO:0030501)
- BMP2: involved in, ISS

positive regulation of bone mineralization involved in bone maturation (biological process, GO:1900159)
- BMP2: involved in, ISS

positive regulation of branching involved in ureteric bud morphogenesis (biological process, GO:0090190)
- SOX9: involved in, ISS

positive regulation of calcium ion transport (biological process, GO:0051928)
- CCL3L3: involved in, ISS

positive regulation of calcium-mediated signaling (biological process, GO:0050850)
- CCL3L3: involved in, ISS

positive regulation of canonical NF-kappaB signal transduction (biological process, GO:0043123)
- FLNA: involved in, ISS

positive regulation of cardioblast differentiation (biological process, GO:0051891)
- TGFB2: involved in, ISS

positive regulation of cartilage development (biological process, GO:0061036)
- BMPR1B: involved in, ISS
- SCX: involved in, ISS
- BMP2: involved in, ISS
- BMPR2: involved in, ISS

positive regulation of cell adhesion (biological process, GO:0045785)
- VEGFA: involved in, ISS

positive regulation of cell adhesion mediated by integrin (biological process, GO:0033630)
- TGFB2: involved in, ISS

positive regulation of cell cycle (biological process, GO:0045787)
- MSX1: involved in, ISS

positive regulation of cell division (biological process, GO:0051781)
- A0A5F4VQM0: involved in, ISS

positive regulation of cell growth (biological process, GO:0030307)
- HPN: involved in, ISS

positive regulation of cell migration (biological process, GO:0030335)
- TGFB1: involved in, ISS
- CCL3L3: involved in, ISS
- CTSH: involved in, ISS
- F2RL1: involved in, ISS

positive regulation of cell migration involved in sprouting angiogenesis (biological process, GO:0090050)
- VEGFA: involved in, ISS

positive regulation of cell population proliferation (biological process, GO:0008284)
- SOX9: involved in, ISS
- TGFB3: involved in, ISS
- TGFB2: involved in, ISS
- TGFB1: involved in, ISS
- TBX1: involved in, ISS
- F6R2V1: involved in, ISS
- SCX: involved in, ISS
- STAT1: involved in, ISS
- A0A5F4VQM0: involved in, ISS
- VEGFA: involved in, ISS

positive regulation of cell proliferation by VEGF-activated platelet derived growth factor receptor signaling pathway (biological process, GO:0038091)
- VEGFA: involved in, ISS

positive regulation of cell-substrate adhesion (biological process, GO:0010811)
- PPM1F: involved in, ISS

positive regulation of chemokine production (biological process, GO:0032722)
- F2RL1: involved in, ISS

positive regulation of chemotaxis (biological process, GO:0050921)
- PPM1F: involved in, ISS
- TGFB1: involved in, ISS
- F2RL1: involved in, ISS

positive regulation of chondrocyte differentiation (biological process, GO:0032332)
- SOX9: involved in, ISS

positive regulation of collagen biosynthetic process (biological process, GO:0032967)
- TGFB3: involved in, ISS
- TGFB1: involved in, ISS
- SCX: involved in, ISS

positive regulation of cytokine production (biological process, GO:0001819)
- F7CUS6: involved in, ISS
- IL10: involved in, ISS
- SOD1: involved in, ISS

positive regulation of cytokinesis (biological process, GO:0032467)
- PKP4: involved in, ISS

positive regulation of cytosolic calcium ion concentration (biological process, GO:0007204)
- F2RL1: involved in, ISS

positive regulation of dendritic cell cytokine production (biological process, GO:0002732)
- KIT: involved in, ISS

positive regulation of dopamine receptor signaling pathway (biological process, GO:0060161)
- CAV2: involved in, ISS PMID:15569306

positive regulation of endothelial cell chemotaxis (biological process, GO:2001028)
- MET: involved in, ISS

positive regulation of endothelial cell migration (biological process, GO:0010595)
- VEGFA: involved in, ISS

positive regulation of endothelial cell proliferation (biological process, GO:0001938)
- VEGFA: involved in, ISS
- TGFBR1: involved in, ISS

positive regulation of epidermal growth factor receptor signaling pathway (biological process, GO:0045742)
- TGFB1: acts upstream of, ISS

positive regulation of epithelial cell differentiation (biological process, GO:0030858)
- SOX9: involved in, ISS

positive regulation of epithelial cell migration (biological process, GO:0010634)
- SOX9: involved in, ISS
- TGFB2: involved in, ISS
- PPM1F: involved in, ISS
- CTSH: involved in, ISS

positive regulation of epithelial cell proliferation (biological process, GO:0050679)
- SOX9: involved in, ISS
- TBX1: involved in, ISS
- MYC: involved in, ISS

positive regulation of epithelial to mesenchymal transition (biological process, GO:0010718)
- TGFB3: involved in, ISS
- TGFB2: involved in, ISS
- TGFB1: involved in, ISS
- AGT: involved in, ISS

positive regulation of fertilization (biological process, GO:1905516)
- CFAP69: involved in, ISS

positive regulation of fibroblast migration (biological process, GO:0010763)
- TGFB1: involved in, ISS

positive regulation of fibroblast proliferation (biological process, GO:0048146)
- MYC: involved in, ISS

positive regulation of filopodium assembly (biological process, GO:0051491)
- DPYSL3: involved in, ISS

positive regulation of flagellated sperm motility (biological process, GO:1902093)
- CFAP69: involved in, ISS

positive regulation of focal adhesion assembly (biological process, GO:0051894)
- PPM1F: involved in, ISS

positive regulation of gastrulation (biological process, GO:2000543)
- SCX: involved in, ISS

positive regulation of gene expression (biological process, GO:0010628)
- SOX9: involved in, ISS
- ACTA2: involved in, ISS (has input UniProtKB:E1C3A6)
- HMGB2: involved in, ISS
- HMGA2: involved in, ISS
- PPM1F: involved in, ISS
- SCX: involved in, ISS (has input UniProtKB:P28481)
- HPN: involved in, ISS
- A0A5F4VQM0: involved in, ISS
- CCL3L3: involved in, ISS
- CTSH: involved in, ISS
- TGFBR1: involved in, ISS

positive regulation of growth (biological process, GO:0045927)
- PPM1F: involved in, ISS

positive regulation of growth hormone receptor signaling pathway (biological process, GO:0060399)
- MBD5: involved in, ISS

positive regulation of heart contraction (biological process, GO:0045823)
- TGFB2: involved in, ISS

positive regulation of hepatocyte proliferation (biological process, GO:2000347)
- HPN: involved in, ISS

positive regulation of inflammatory response (biological process, GO:0050729)
- HYAL2: involved in, ISS
- CCL3L3: involved in, ISS

positive regulation of innate immune response (biological process, GO:0045089)
- PLSCR1: involved in, ISS

positive regulation of integrin biosynthetic process (biological process, GO:0045726)
- TGFB2: acts upstream of, ISS

positive regulation of interleukin-1 beta production (biological process, GO:0032731)
- CCL3L3: involved in, ISS

Organism: Callithrix jacchus
